Phenotype: muscle twitch
Species: Mus musculus
Database: Mouse Genome Informatics, Mammalian Phenotype annotations of single-gene genotypes
Description: minor, sometimes imperceptible, local muscle contractions or uncontrollable movement of a single muscle group served by a single motor nerve fiber or filament sometime, but not always, indicating a neurological disorder
Identifier: MP:0009046
Synonyms: muscle twitches
Parent terms: is a abnormal muscle physiology
Child terms with annotated genes: muscle spasm (73); muscle fasciculation (1)

Genes whose perturbation gives this phenotype (5):
- Clcn1 (chloride channel, voltage-sensitive 1): Clcn1<adr>/Clcn1<adr> PMID:6589628
- Scn4a (sodium channel, voltage-gated, type IV, alpha): Scn4a<m1Aaa>/Scn4a<+> PMID:25348630
- Ryr1 (ryanodine receptor 1, skeletal muscle): Ryr1<tm1.1Msnr>/Ryr1<tm1.1Msnr> PMID:21289290
- Galc (galactosylceramidase): Galc<twi>/Galc<twi> PMID:21389217
- Synm (synemin, intermediate filament protein): Synm<tm1.1(KOMP)Vlcg>/Synm<tm1.1(KOMP)Vlcg> PMID:25567810

Further genes annotated to more specific terms (72):
Glra1, nmf391, Epm2a, Ppt2, Atcay, Myo5a, Nrp2, Plaur, Cstb, Scn8a, Arx, Neu1, Kcnv1, Gad2, Slc7a10, Ppargc1a, epf, Nmf31, Dync1h1, Htra2, Lama2, Hoxc8, Eml1, d-58H, Pcmt1,
Hmx2, Hoxa1, Bsn, Itpr1, Reln, Kcnc2, Nhlrc1, Cit, Cacna1a, nmf347, Slc6a5, Usp14, nur33, Sgce, Dst, Efhc1, nmf356, Kcnq1, Tfap2b, Glrb, skimp, nmf161, Kcnj11, Ccr10, Ppt1,
Gabra1, nmf242, Hgs, Gabrg2, Grid2, Kcna1, Grm1, Cacna2d2, Cacnb4, nur16, Cntnap1, Agrn, nmf418, Atp2b1, Atxn7, Snap25, Gan, nur15, Npas4, Hmx3, Hydin, Aldh5a1
